Organism: Mus musculus
Source: MSigDB 2026.2.Mm, BioCarta pathways

Members (24):
- Chuk (conserved helix-loop-helix ubiquitous kinase)
- Ecsit (ECSIT signalling integrator)
- Eif2ak2 (eukaryotic translation initiation factor 2-alpha kinase 2)
- Elk1 (ETS transcription factor ELK1)
- Fos (Fos proto-oncogene, AP-1 transcription factor subunit)
- Ikbkb (inhibitor of kappaB kinase beta)
- Ikbkg (inhibitor of kappaB kinase gamma)
- Irak1 (interleukin-1 receptor-associated kinase 1)
- Jun (Jun proto-oncogene, AP-1 transcription factor subunit)
- Map2k3 (mitogen-activated protein kinase kinase 3)
- Map2k4 (mitogen-activated protein kinase kinase 4)
- Map2k6 (mitogen-activated protein kinase kinase 6)
- Map3k1 (mitogen-activated protein kinase kinase kinase 1)
- Map3k14 (mitogen-activated protein kinase kinase kinase 14)
- Map3k7 (mitogen-activated protein kinase kinase kinase 7)
- Mapk14 (mitogen-activated protein kinase 14)
- Mapk8 (mitogen-activated protein kinase 8)
- Myd88 (myeloid differentiation primary response gene 88)
- Nfkb1 (nuclear factor of kappa light polypeptide gene enhancer in B cells 1, p105)
- Nfkbia (nuclear factor of kappa light polypeptide gene enhancer in B cells inhibitor, alpha)
- Pglyrp1 (peptidoglycan recognition protein 1)
- Ppara (peroxisome proliferator activated receptor alpha)
- Rela (Rela proto-oncogene, NFKB subunit)
- Traf6 (TNF receptor-associated factor 6)

Gene list: BIOCARTA_TOLL_PATHWAY
Toll-Like Receptor Pathway. The innate immune response responds in a general manner to factors present in invading pathogens. Bacterial factors such as lipopolysaccharides (LPS, endotoxin), bacterial lipoproteins, peptidoglycans and also CpG nucleic acids activate innate immunity as well as stimulating the antigen-specific immune response and triggering the inflammatory response. Members of the toll-like receptor (TLR) gene family convey signals stimulated by these factors, activating signal transduction pathways that result in transcriptional regulation and stimulate immune function. TLR2 is activated by bacterial lipoproteins, TLR4 is activated by LPS, and TLR9 is activated by CpG DNA; peptidoglycan recognition protein (PGRP) is activated by peptidoglycan (PGN). The downstream signaling pathways used by these receptors are similar to that used by the IL-1 receptor, activating the IL-1 receptor associated kinase (IRAK) through the MyD88 adaptor protein, and signaling through TRAF-6 and protein kinase cascades to activate NF-kB and Jun. NF-kB and c-Jun activate transcription of genes such as the proinflammatory cytokines IL-1 and IL-12. Several recent reports have suggested that the functional outcomes of signaling via TLR2, TLR4 and PGRP are not equivalent. For example, while the LPS-induced, p38-dependent response was dependent upon PU.1 binding, the PGN-induced, p38 response was not. The intracelular receptor for PGN, PGRP is conserved from insects to mammals. In insects, PGRP activates prophenoloxidase cascade, a part of the insect antimicrobial defense system. Because mammals do not have the prophenoloxidase cascade, its function in mammals is unknown. However, it was suggested that an identical protein Tag7 was a tumor necrosis factor-like (TNF-like) cytokine. PGRP/Tag7 possesses cytotoxicity and triggers intranucleosomal DNA fragmentation in target cells in the same way as many known members of the TNF family. Fragmentation of DNA is one of the characteristics of apoptosis. The possibility that in another system, PGRP/Tag7 would induce NF-kB activation, as observed for TRAIL (TNF-related apoptosis-inducing ligand) receptors canot be ruled out.
